regulation of vascular endothelial growth factor signaling pathway
Homo sapiens, Gene Ontology annotations

Any process that modulates the frequency, rate or extent of vascular endothelial growth factor signaling pathway.

Identifier: GO:1900746
Synonyms: regulation of vascular endothelial growth factor signalling pathway; regulation of VEGF signaling; regulation of VEGF-activated signaling pathway
Parent terms: is a regulation of signal transduction; is a regulation of cellular response to vascular endothelial growth factor stimulus
Regulates: regulates vascular endothelial growth factor signaling pathway
Child terms with annotated genes: negative regulation of vascular endothelial growth factor signaling pathway (17); positive regulation of vascular endothelial growth factor signaling pathway (14)
Aspect: biological process
Evidence codes: IBA biological aspect of ancestor; IEA electronic annotation; IMP mutant phenotype; ISS sequence or structural similarity

Genes annotated directly (3):
- CD63 (CD63 molecule): involved in, IMP PMID:23632027; IBA; IEA
- DLL1 (delta like canonical Notch ligand 1): involved in, ISS; IEA
- TSPAN32 (tetraspanin 32): involved in, IBA

Further genes annotated to more specific terms (31):
- ADAMTS3 (ADAM metallopeptidase with thrombospondin type 1 motif 3)
- ADGRG1 (adhesion G protein-coupled receptor G1)
- ANGPT1 (angiopoietin 1)
- CADM4 (cell adhesion molecule 4)
- CCBE1 (collagen and calcium binding EGF domains 1)
- DAB2IP (DAB2 interacting protein)
- DCN (decorin)
- EMILIN1 (elastin microfibril interfacer 1)
- GREM1 (gremlin 1, DAN family BMP antagonist)
- HRG (histidine rich glycoprotein)
- IL12A (interleukin 12A)
- IL12B (interleukin 12B)
- ITGA5 (integrin subunit alpha 5)
- ITGB1 (integrin subunit beta 1)
- ITGB3 (integrin subunit beta 3)
- JCAD (junctional cadherin 5 associated)
- MIR16-1 (microRNA 16-1)
- MIR199A1 (microRNA 199a-1)
- MIR21 (microRNA 21)
- MIR329-1 (microRNA 329-1)
- MIR342 (microRNA 342)
- MIR424 (microRNA 424)
- NR2F2 (nuclear receptor subfamily 2 group F member 2)
- PIK3CB (phosphatidylinositol-4,5-bisphosphate 3-kinase catalytic subunit beta)
- PROX1 (prospero homeobox 1)
- ROBO1 (roundabout guidance receptor 1)
- SEMA6A (semaphorin 6A)
- SMOC2 (SPARC related modular calcium binding 2)
- SPRY2 (sprouty RTK signaling antagonist 2)
- VEGFA (vascular endothelial growth factor A)
- VTN (vitronectin)
